# negative regulation of flocculation

Organism: Saccharomyces cerevisiae S288C
Source: Gene Ontology annotations
Aspect: biological process
Evidence codes: IMP mutant phenotype

Any process that decreases the rate, frequency or extent of the non-sexual aggregation of single-celled organisms.

Genes annotated directly (1):
- SEN1 (DNA/RNA helicase SEN1): involved in, IMP PMID:26364722

Identifier: GO:0060257
Parent terms: is a negative regulation of cell-cell adhesion; is a regulation of flocculation
Regulates: negatively regulates flocculation
